lipid sensor activity
Macaca mulatta, Gene Ontology annotations

Binding to and responding, e.g. by conformational change, to changes in the cellular level of a lipid.

Identifier: GO:0106254
Synonyms: lipid sensing activity
Parent terms: is a molecular sensor activity
Child terms with annotated genes: sterol sensor activity (4)
Aspect: molecular function
Evidence codes: IEA electronic annotation

Genes annotated directly (1):
- GLTP (glycolipid transfer protein): enables, IEA

Further genes annotated to more specific terms (4):
- DCTN1 (dynactin subunit 1)
- OSBPL1A (oxysterol binding protein like 1A)
- RAB7A (RAB7A, member RAS oncogene family)
- SLC38A9 (solute carrier family 38 member 9)
